Organism: Mus musculus (genes given as human orthologs)
Source: Harmonizome dataset MPO Gene-Phenotype Associations
Set type: phenotype
Association: gene-phenotype associations from phenotyping studies of knockout mice
Measurement: association by various assays depending on phenotype

Genes (7):
- CHST11 (carbohydrate sulfotransferase 11)
- HOXA11 (homeobox A11)
- PLAGL1 (PLAG1 like zinc finger 1)
- SHH (sonic hedgehog signaling molecule)
- SMAD3 (SMAD family member 3)
- SOX11 (SRY-box transcription factor 11)
- ZBTB16 (zinc finger and BTB domain containing 16)

Gene list: abnormal talus morphology
any structural anomaly of the bone that articulates with the tibia and fibula (Mammalian Phenotype Ontology, MP_0005109)
Link: http://www.informatics.jax.org/searches/Phat.cgi?id=MP:0005109
